Positive pathergy test
Homo sapiens, Human Phenotype Ontology gene annotations

With the pathergy test, a small, sterile needle is inserted into the skin of the forearm. The site of injectionis circuled and observed after one and two days. If a small red bump or pustule at the site of needle insertion occurs, the pathergy test is considered to have a positive (abnormal) result.

Identifier: HP:0025532
Parent terms: is a Abnormal skin physiology

Genes with this phenotype in their diseases (15):
- KLRC4 (killer cell lectin like receptor C4): Behçet disease (ORPHA:117, frequent)
- HLA-B (major histocompatibility complex, class I, B): Behçet disease (ORPHA:117, frequent)
- TLR4 (toll like receptor 4): Behçet disease (ORPHA:117, frequent)
- MEFV (MEFV innate immunity regulator, pyrin): Behçet disease (ORPHA:117, frequent)
- IL23R (interleukin 23 receptor): Behçet disease (ORPHA:117, frequent)
- STAT4 (signal transducer and activator of transcription 4): Behçet disease (ORPHA:117, frequent)
- IL10 (interleukin 10): Behçet disease (ORPHA:117, frequent)
- IL12A-AS1 (IL12A antisense RNA 1): Behçet disease (ORPHA:117, frequent)
- CCR1 (C-C motif chemokine receptor 1): Behçet disease (ORPHA:117, frequent)
- C4A (complement C4A (Chido/Rodgers blood group)): Behçet disease (ORPHA:117, frequent)
- IFNGR1 (interferon gamma receptor 1): Behçet disease (ORPHA:117, frequent)
- UBAC2 (UBA domain containing 2): Behçet disease (ORPHA:117, frequent)
- IL12A (interleukin 12A): Behçet disease (ORPHA:117, frequent)
- FAS (Fas cell surface death receptor): Behçet disease (ORPHA:117, frequent)
- ERAP1 (endoplasmic reticulum aminopeptidase 1): Behçet disease (ORPHA:117, frequent)
